Organism: Homo sapiens
Source: Harmonizome dataset CCLE Cell Line Gene CNV Profiles
Set type: cell line
Association: gene-cell line associations by copy number variation of gene across cell lines
Measurement: copy number variation by microarray

High copy number (19):
ABI1, GOLGA6L9, RPS17, UBE2Q2P2, FGFR1, LRCH1, FAM238C, SPRNP1, CCL3L1, CCL3L3, CCL4L2, CCL4L1, SYCE1, SCART1, CYP2E1, MSI2, TMPRSS2, TRIO, AFG2A

Low copy number (73):
ZNF652, AGBL4, NIFK-AS1, DGKE, FBXL2, CAMKMT, NUFIP2, GGT8P, CLECL1, EIF1B-AS1, SAMD5, C9, SLIT2, INPP5D, LOC654342, GALC, SNED1, MYRIP, MYO5A, INTS3, DPYD, MAST4, CDH18, LINC00486, TMEM11,
CASC2, NRXN1, MYH2, PTPRK, MIR924HG, RASGRP3, QTMAN, OSR2, MREG, MSTO1, YY1AP1, NRXN3, TRDN, MIR651, ME3, LUZP2, TMEM108, ACTN2, VCX2, DEFB131A, IMMP2L, STK3, ZNF826P, ASTN2, IL4R,
HLA-G, VCX, DONSON, SON, CRYZL1, GART, ATP5PO, SLC5A3, MRPS6, IL10RB-DT, IL10RB, DNAJC28, LINC00310, SOFU1, KEL, TRPV5, EPHB6, TAS2R40, LINC00649, MSTO2P, IFNAR2, SMIM11, KCNE2

Set: LS411N
disease: colorectal carcinoma (Cell Line Ontology, CLO_0007406)
